# facioacoustic ganglion development (GO:1903375)

Organism: Mus musculus
Source: miEAA, GO Annotations indirect mature

microRNAs (19):
- mmu-let-7b-5p
- mmu-miR-124-3p
- mmu-miR-146a-5p
- mmu-miR-146b-5p
- mmu-miR-149-5p
- mmu-miR-15a-5p
- mmu-miR-1894-3p
- mmu-miR-200a-3p
- mmu-miR-23a-3p
- mmu-miR-23b-3p
- mmu-miR-24-3p
- mmu-miR-3082-5p
- mmu-miR-329-3p
- mmu-miR-362-3p
- mmu-miR-466f-3p
- mmu-miR-466i-3p
- mmu-miR-466l-3p
- mmu-miR-5122
- mmu-miR-700-3p
